Elevated urinary prostaglandin E2 level
Homo sapiens, Human Phenotype Ontology gene annotations

An increased amount of prostaglandin E2 in the urine.

Identifier: HP:0034049
Synonyms: Elevated urinary PGE2 level
Parent terms: is a Hyperprostaglandinuria

Genes with this phenotype in their diseases (1):
- SLCO2A1 (solute carrier organic anion transporter family member 2A1): hypertrophic osteoarthropathy, primary, autosomal dominant (OMIM:167100, 3/3)
